Organism: Homo sapiens
Source: Harmonizome dataset HMDB Metabolites of Enzymes
Set type: metabolite
Association: protein-metabolite associations by manual literature curation
Measurement: association by literature curation

Genes (34):
APOA5, APOC3, PNPLA4, LPL, MGLL, PNPLA3, P4HB, CD36, PNLIPRP1, APOB, LIPE, PNLIP, DGAT1, CEL, CPT1B, APOA4, APOE, APOA1, CETP, DGAT2, MOGAT3, PNLIPRP2, SLC27A1, PLB1, CES1,
LIPF, MOGAT1, CPT2, MTTP, CPT1A, LIPA, LIPG, LIPC, MOGAT2

Set: TG(22:2(13Z,16Z)/24:0/22:4(7Z,10Z,13Z,16Z))
Link: http://www.hmdb.ca/metabolites/HMDB54402
